# abnormally posterioralized embryo

Organism: Xenopus tropicalis
Source: Xenbase phenotype annotations

Abnormal(ly) posteriorized of embryo (Temporary definition).

Genes whose perturbation gives this phenotype (2):
- pnhd (pinhead): morpholino injection PMID:14745953
- ogt (O-linked N-acetylglucosamine (GlcNAc) transferase): morpholino injection PMID:14745953

Identifier: XPO:0115385
